Gene set: ileus
Species: Homo sapiens
Database: Harmonizome dataset DISEASES Text-mining Gene-Disease Association Evidence Scores
Set type: disease
Association: gene-disease associations from automated text-mining of biomedical literature
Measurement: association by text-mining

Genes (186):
OPRM1, CFTR, MLN, GHRL, MLNR, PHF20, TYMP, APOLD1, HTR4, MBOAT4, ISX, PTGS2, SST, SLC6A14, ALB, GHSR, SLC26A9, SOCS7, MPO, ACHE, CRP, SPMIP8, SLC26A3, SMTN, NOS1,
FOS, TRAPPC6B, CCK, THEMIS, CHRM3, APLF, NTS, STK10, NOS2, CRH, ITGA2, ENDOU, SLC25A18, VIP, ATP12A, ATP4A, ACTG2, QRSL1, AVP, IFITM1, SLC9A3, IL6, PPY, CCL2, HTR3A,
LCOR, SRF, CALCA, GCG, DAPK3, F2, ALDH4A1, TTR, TUBE1, TAC1, ZCCHC7, ICAM1, ABRA, DNAJC15, CLCA1, CHRM4, GAST, FAM3C, ALPG, ALPP, ALPL, CRHR1, ELSPBP1, GLRA1, MAPK1IP1L,
HSD17B6, PYY, LRCH4, TUBB2A, ELAVL3, MYLK3, B2M, FOXQ1, GPR55, SLC25A16, MYD88, TUBB, IL1B, INS, SH3GL1, FLOT2, IGLV2-8, F3, HMOX1, KCNMA1, LCT, PFAS, LCK, TLR4, DEFA5,
BCHE, SPAG7, SGTA, SOX10, UCN, GOT2, SPRY2, FLNA, EDN3, EGR1, MYLK, MGAM, TNF, OR10T2, P4HTM, GML, NDUFS7, PTPRC, SYP, SLC6A8, PIK3C2A, FOXF1, CMKLR1, PER1, RERE,
GOT1, IGHV1-2, AAAS, L1CAM, HPN, SULF1, CD3E, HSPG2, SLC67A1, SCG2, MAPKAPK2, LARS1, CDAN1, KLK3, NCAM1, POMC, NPS, HES2, PROS1, CACNA1G, ENO2, IFNL1, CLPS, PPP1R14A, ZNF135,
STAT3, TNFRSF4, CRHR2, NPTXR, EDNRB, SNRPD1, HTR1A, FUT3, TPM1, PPT1, MKKS, SCN5A, GGT1, MYOCD, DNM2, ATXN7, CD59, CALB2, MNX1, DPYSL5, TFAM, FOXO4, PRSS3, GNRH1, GPANK1,
POLG, TICAM2, HLA-DMA, GAD2, PRSS1, MYH11, SPINK1, CS, SMPD1, GAA, RET
